hypersensitivity to mutagen WBPhenotype:0001781
Caenorhabditis elegans, WormEnrichr library Phenotypes WormBase 2018

Set type: genes associated with a phenotype

Genes (9):
akt-1, akt-2, apn-1, dog-1, fan-1, fcd-2, hus-1, slx-1, xpa-1
